# Absent Sperm Axonemal Central Pair MP:0031352

Organism: Mus musculus
Source: Enrichr library MGI Mammalian Phenotype Level 4 2024
Set type: genes associated with a phenotype
Resource: http://www.informatics.jax.org/

Genes (12):
- Cfap206 (cilia and flagella associated protein 206)
- Spag6 (sperm associated antigen 6)
- Lrrc46 (leucine rich repeat containing 46)
- Katnb1 (katanin p80 (WD40-containing) subunit B 1)
- Pla2g3 (phospholipase A2, group III)
- Armc2 (armadillo repeat containing 2)
- Cfap43 (cilia and flagella associated protein 43)
- Cfap65 (cilia and flagella associated protein 65)
- Cfap70 (cilia and flagella associated protein 70)
- Cfap44 (cilia and flagella associated protein 44)
- Poc1b (POC1 centriolar protein B)
- Ttc21a (tetratricopeptide repeat domain 21A)
